Stiff-Person syndrome
Mus musculus, Rat Genome Database disease ontology annotations

A movement disease that is of unknown etiology characterized by progressive rigidity.

Identifier: DOID:13366
Synonyms: congenital stiff-man syndrome; congenital stiff-person syndrome; familial startle disease; hereditary hyperekplexia; Moersch Woltmann Syndrome; SPS
Parent terms: is a hyperekplexia; is a syndrome; is a spinal cord disease; is a autoimmune disease of the nervous system; is a movement disease
Evidence codes: IAGP association of genotype and phenotype; ISO sequence orthology

Genes annotated directly (8):
- Ctnnb1 (catenin beta 1): ISO from ClinVar PMID:10192393
- Glra1 (glycine receptor, alpha 1 subunit): ISO from ClinVar PMID:10514101; ISO from CTD PMID:18175347
- Glrb (glycine receptor, beta subunit): ISO from CTD
- Gphn (gephyrin): ISO from CTD; ISO from ClinVar PMID:25741868
- Hsd17b4 (hydroxysteroid (17-beta) dehydrogenase 4): ISO PMID:12225901
- Lama2 (laminin, alpha 2): ISO from ClinVar PMID:24225367
- Slc6a5 (solute carrier family 6 (neurotransmitter transporter, glycine), member 5): ISO from CTD PMID:25480793
- Trak1 (trafficking protein, kinesin binding 1): IAGP from MouseDO
